# Neoplasms

Organism: Homo sapiens
Source: Enrichr library GeDiPNet 2023
Set type: genes associated with a disease
Resource: http://gedipnet.bicnirrh.res.in/

Genes (132):
PPARA, BCR, SUFU, NQO1, IL2, ACD, ERCC1, SDHB, TP53, STK11, MYC, TOP1, GSTT1, HRAS, SDHD, FASN, OCLN, RHBDF2, SRF, ABCB1, IL18, LIN28B, PLAUR, RET, TNFRSF13C,
RB1, TRPV1, HMGA2, PLEKHS1, WDR74, TERT, TGFBR1, GDNF, MAPK1, GLP1R, BTK, SOD2, CYLD, HSF1, SMARCAD1, VEGFA, PTEN, DKC1, SLC5A5, ERCC3, PARN, RTEL1, CDKN2A, ERBB3, PTCH1,
FGFR3, NAT1, MAX, CAT, CYP2D6, ID1, SKP2, TNFRSF10A, RNASEL, C1S, YY1, APOBEC3B, SNORD50B, PTCH2, CSF1R, MIR129-2, FGFR1, BIRC6, TMEM94, CITED2, PTGS2, ENOX2, DOCK8, KCNH2, NOS3,
VHL, E2F1, LIN28A, MSLN, KIT, BRCA1, KIF1B, TINF2, DLC1, SNORD50A, CARD14, LTF, CR2, ICOS, CASC11, DNAJC10, ARHGAP45, ERCC6, IL1B, SST, GSTO1, TNFRSF13B, CRKL, KRAS, CD19,
APOBEC3A, ERBB2, GNAS, PTPN11, AHR, KDM6A, MAP2K1, APC, CTNNB1, BCHE, SRC, CAPN1, NRAS, NACC1, PDIA3, ATF2, TSC2, PIK3R1, USP9X, SNAI2, LCN2, EPHA2, VDR, AR, STS,
GPR55, AKR1B10, TMEM127, BRAF, GPX3, ATM, PIK3CA
